CTBP2 (C-terminal binding protein 2) (part 2 of 3)
Homo sapiens, TFLink, small- and large-scale evidence

Targets, continued:
GOLIM4, GOLM1, GOLPH3, GOLPH3L, GOLT1A, GON4L, GOPC, GORAB, GORASP1, GOT2, GP1BB, GPAA1, GPANK1, GPAT3, GPATCH3, GPATCH4, GPBP1, GPC1, GPC3, GPC4, GPCPD1, GPER1, GPI, GPLD1, GPM6A,
GPM6B, GPN2, GPN3, GPNMB, GPR107, GPR108, GPR135, GPR137, GPR139, GPR143, GPR146, GPR158, GPR160, GPR161, GPR162, GPR176, GPR180, GPR27, GPR3, GPR37, GPR37L1, GPR39, GPR4, GPR63, GPRC5A,
GPRC5C, GPRIN2, GPSM1, GPSM2, GPSM3, GPT2, GPX1, GPX4, GPX7, GRAMD1B, GRAMD1C, GRAMD2B, GREB1, GREB1L, GREM1, GRHL1, GRHL2, GRHL3, GRHPR, GRIA2, GRIA4, GRID1, GRID2, GRID2IP, GRIK3,
GRIK4, GRIK5, GRIN2A, GRIN2B, GRIN2C, GRIN2D, GRIP1, GRIPAP1, GRK3, GRK5, GRK6, GRM3, GRM4, GRM5, GRM8, GRP, GRPEL1, GRPR, GRSF1, GRXCR2, GSC, GSDME, GSE1, GSK3B, GSKIP,
GSPT1, GSR, GSS, GSTA4, GSTCD, GSTO2, GSTP1, GSTZ1, GSX1, GTF2A1, GTF2A2, GTF2H1, GTF2H3, GTF2H4, GTF2H5, GTF2I, GTF3A, GTF3C2, GTF3C3, GTF3C4, GTF3C6, GTPBP10, GTPBP2, GTPBP3, GTPBP8,
GUCY1A2, GUCY1B1, GUK1, GULP1, GUSB, GVQW3, GXYLT1, GYG1, GZF1, H1-0, H1-10, H1-2, H1-4, H1-5, H2AC11, H2AC20, H2AC25, H2AC6, H2AZ1, H2BC13, H2BC15, H2BC21, H2BC4, H2BC5, H3-3A,
H3C1, H4C1, HAAO, HABP4, HACD1, HACD2, HACD4, HACE1, HADH, HADHA, HAGH, HAGHL, HAND1, HAND2, HAP1, HAPLN1, HAPLN3, HAPLN4, HAPSTR1, HAS2, HAS3, HAUS1, HAUS2, HAUS4, HAUS8,
HBEGF, HBP1, HBQ1, HCFC1, HCFC2, HCN1, HCN2, HCN3, HCST, HDAC1, HDAC11, HDAC3, HDAC5, HDAC6, HDAC7, HDGF, HDGFL3, HDHD2, HDHD3, HEBP1, HEBP2, HECA, HECTD1, HECTD4, HECW1,
HECW2, HEG1, HELQ, HELT, HELZ, HEMK1, HEMK2, HENMT1, HERC1, HERC3, HERC5, HERC6, HERPUD1, HES1, HES3, HES4, HES5, HES6, HES7, HESX1, HEXA, HEXIM1, HEY1, HEY2, HEYL,
HFM1, HGD, HGH1, HGSNAT, HHATL, HHEX, HHIP, HIBCH, HIC1, HIF3A, HIGD2B, HIKESHI, HINT3, HIP1, HIPK1, HIPK2, HIRA, HIVEP3, HK1, HLA-C, HLA-DMA, HLA-DPA1, HLA-DQA1, HLA-F, HLCS,
HLF, HLTF, HLX, HM13, HMBS, HMCES, HMCN1, HMCN2, HMGA1, HMGA2, HMGB1, HMGB2, HMGCLL1, HMGN2, HMGN3, HMGXB3, HMGXB4, HMMR, HMOX1, HMOX2, HMSD, HMX1, HMX2, HMX3, HNF1B,
HNF4G, HNRNPA0, HNRNPA2B1, HNRNPA3, HNRNPAB, HNRNPD, HNRNPDL, HNRNPK, HNRNPL, HNRNPM, HNRNPR, HNRNPUL1, HOATZ, HOMER1, HOMER3, HOMEZ, HOOK3, HOPX, HOXA1, HOXA10, HOXA11, HOXA13, HOXA2, HOXA4, HOXA6,
HOXA7, HOXA9, HOXB1, HOXB2, HOXB3, HOXB4, HOXB5, HOXB6, HOXB7, HOXB9, HOXC10, HOXC11, HOXC12, HOXC13, HOXC4, HOXC5, HOXC6, HOXC9, HOXD1, HOXD10, HOXD11, HOXD12, HOXD13, HOXD3, HOXD4,
HOXD8, HOXD9, HPCAL4, HPF1, HPGD, HPS3, HPS4, HPS6, HPSE, HPSE2, HR, HRAS, HRH1, HRH2, HRK, HROB, HS1BP3, HS3ST1, HS3ST2, HS3ST3A1, HS3ST3B1, HS3ST4, HS3ST5, HS6ST2, HS6ST3,
HSBP1L1, HSD17B1, HSD17B6, HSDL1, HSF4, HSP90AA1, HSP90AB1, HSP90B1, HSPA13, HSPA1A, HSPA1B, HSPA1L, HSPA4, HSPA4L, HSPA5, HSPA6, HSPBAP1, HSPE1, HSPE1-MOB4, HTATIP2, HTR1B, HTR1E, HTR2C, HTR5A, HTRA2,
HTRA3, HUNK, HUS1, HYCC1, HYCC2, HYOU1, IARS1, IBA57, IBTK, ICA1L, ICAM1, ICAM4, ICAM5, ICE2, ID1, ID2, ID4, IDE, IDH1, IDH2, IDH3A, IDH3B, IDH3G, IDI1, IDNK,
IER2, IER3, IER5, IER5L, IFFO2, IFI16, IFI27L2, IFI35, IFITM10, IFNAR1, IFNGR1, IFNLR1, IFRD1, IFT20, IFT43, IFT54, IFT56, IFT74, IFT80, IFTAP, IGBP1, IGDCC3, IGDCC4, IGF1R, IGF2,
IGF2BP1, IGF2BP2, IGF2BP3, IGFBP2, IGFBP3, IGFBP5, IGFBP6, IGFBP7, IGFBPL1, IGFL4, IGHMBP2, IGKC, IGSF3, IGSF8, IGSF9, IGSF9B, IHH, IKBIP, IKBKB, IKBKE, IKBKG, IKZF2, IKZF3, IKZF5, IL10RA,
IL10RB, IL11, IL11RA, IL12A, IL12B, IL13, IL15, IL15RA, IL17D, IL17RA, IL17RB, IL17RC, IL17RD, IL18R1, IL1RAP, IL1RAPL2, IL1RN, IL23A, IL36RN, IL4I1, IL4R, IL5, IL5RA, IL6, IL6R,
IL6ST, ILDR1, ILDR2, ILK, IMMT, IMP4, IMPA2, IMPACT, IMPDH1, IMPDH2, INA, INAFM1, INAFM2, INAVA, INCA1, ING1, ING2, ING3, ING4, INHA, INHBA, INHBB, INIP, INKA2, INO80B,
INO80B-WBP1, INO80C, INPP4B, INPP5A, INPP5B, INPP5D, INPP5F, INPP5K, INPPL1, INSIG1, INSM1, INSM2, INSR, INSRR, INSYN1, INSYN2A, INTS1, INTS10, INTS12, INTS13, INTS14, INTS15, INTS4, INTS6L, INTS7,
INTS9, INTU, IPMK, IPO11, IPO13, IPO4, IPO7, IPO8, IPPK, IQANK1, IQCB1, IQCC, IQCH, IQCK, IQGAP2, IQSEC1, IREB2, IRF1, IRF2, IRF2BP1, IRF2BP2, IRF2BPL, IRF4, IRF5, IRF6,
IRF7, IRF8, IRF9, IRS1, IRS2, IRS4, IRX1, IRX2, IRX2-DT, IRX3, IRX4, IRX5, IRX6, ISCA2, ISG15, ISL1, ISL2, ISM1, ISOC1, IST1, ISY1, ITCH, ITFG2, ITGA1, ITGA11,
ITGA2, ITGA3, ITGA4, ITGA5, ITGA6, ITGA7, ITGA9, ITGAV, ITGB1BP1, ITGB3, ITGB3BP, ITGB4, ITGB5, ITGB8, ITM2A, ITM2B, ITPK1, ITPKA, ITPKC, ITPR1, ITPR3, ITPRID2, ITPRIP, ITSN1, IVNS1ABP,
IZUMO1, IZUMO4, JADE1, JADE2, JAG1, JAK1, JAKMIP1, JAKMIP2, JAM3, JKAMP, JMJD1C, JMJD4, JMY, JOSD1, JOSD2, JPH1, JPH3, JPH4, JPT2, JRKL, JSRP1, JUN, JUNB, JUND, JUP,
KANK1, KANK2, KANK3, KANSL1L, KANSL3, KAT14, KAT2B, KAT6A, KAT6B, KATNAL1, KATNAL2, KATNBL1, KATNIP, KAZALD1, KAZN, KBTBD11, KBTBD4, KBTBD7, KBTBD8, KCNA1, KCNA3, KCNA4, KCNAB1, KCNAB3, KCNB1,
KCNB2, KCNC1, KCNC2, KCNC3, KCNC4, KCND2, KCND3, KCNF1, KCNG1, KCNG3, KCNH1, KCNH2, KCNH3, KCNH6, KCNH7, KCNH8, KCNIP1, KCNIP2, KCNJ13, KCNJ3, KCNJ4, KCNJ5, KCNJ9, KCNK1, KCNK12,
KCNK13, KCNK15, KCNK2, KCNK5, KCNK9, KCNMA1, KCNMB4, KCNN1, KCNN2, KCNQ2, KCNQ3, KCNQ5, KCNS1, KCNS2, KCNV1, KCTD1, KCTD10, KCTD11, KCTD12, KCTD15, KCTD19, KCTD20, KCTD3, KCTD5, KCTD6,
KCTD7, KCTD8, KDELR1, KDELR2, KDF1, KDM1A, KDM1B, KDM2A, KDM2B, KDM3A, KDM4B, KDM5A, KDM5B, KDM5C, KDM6A, KDM6B, KDM7A, KDSR, KEAP1, KHDC4, KHDRBS1, KHDRBS2, KHDRBS3, KHK, KHNYN,
KIAA0232, KIAA0319, KIAA0513, KIAA0586, KIAA0753, KIAA1143, KIAA1217, KIAA1328, KIAA1549, KIAA1549L, KIAA1586, KIAA1614, KIAA1671, KIAA1958, KICS2, KIF11, KIF13A, KIF14, KIF15, KIF18A, KIF1A, KIF1B, KIF1C, KIF20B, KIF21A,
KIF21B, KIF22, KIF23, KIF26A, KIF26B, KIF2A, KIF2C, KIF5A, KIF5C, KIF9, KIFC1, KIFC2, KIFC3, KIN, KIRREL1, KIRREL3, KITLG, KIZ, KLC1, KLF10, KLF13, KLF16, KLF3, KLF5, KLF6,
KLHDC1, KLHDC4, KLHDC7A, KLHDC8A, KLHDC8B, KLHL11, KLHL17, KLHL18, KLHL2, KLHL20, KLHL21, KLHL22, KLHL23, KLHL24, KLHL3, KLHL35, KLHL4, KLHL5, KLHL7, KLK11, KLK2, KLK7, KLRG2, KMT2A, KMT2B,
KMT2C, KMT2D, KMT2E, KMT5B, KNDC1, KNOP1, KNTC1, KPNA2, KPNA4, KPNA5, KPNA6, KPNA7, KPNB1, KRABD2, KRABD5, KRAS, KRCC1, KREMEN1, KREMEN2, KRT10-AS1, KRT19, KRT222, KRT7, KRT8, KRT80,
KRTAP13-3, KRTCAP2, KSR1, KSR2, KYAT1, L1CAM, L3HYPDH, L3MBTL1, L3MBTL4, LACC1, LACTB, LACTB2, LAD1, LAMA2, LAMA4, LAMB1, LAMB2, LAMB3, LAMC1, LAMC2, LAMC3, LAMP1, LAMTOR2, LAMTOR5, LANCL2,
LARGE1, LARGE2, LARP1, LARP1B, LARP6, LARP7, LARS1, LARS2, LASP1, LATS1, LATS2, LBH, LBHD2, LBX1, LBX2, LCA5, LCA5L, LCK, LCMT2, LCOR, LCORL, LDAH, LDB1, LDB2, LDHA,
LDLR, LDLRAD4, LEF1, LEKR1, LEMD1, LEMD2, LEMD3, LENEP, LEPR, LEPROT, LEPROTL1, LETM2, LFNG, LGALS1, LGALSL, LGI2, LGI4, LGR4, LGR5, LGR6, LHCGR, LHFPL2, LHFPL3, LHFPL4, LHFPL6,
LHPP, LHX1, LHX2, LHX4, LHX5, LHX6, LHX9, LIG4, LIMA1, LIMCH1, LIMD2, LIMK2, LIMS1, LIN28A, LIN7A, LIN7C, LINC02961, LINC03040, LINC03042, LINGO1, LIPA, LIPG, LIPT1, LITAFD, LIX1L,
LLGL1, LLGL2, LMBR1, LMBRD1, LMBRD2, LMCD1, LMNA, LMNTD1, LMO2, LMO3, LMO4, LMO7, LMOD1, LMTK2, LMX1A, LMX1B, LNP1, LNPEP, LNX2, LOC112694756, LONP2, LONRF1, LONRF3, LOX, LOXHD1,
LOXL1, LOXL3, LPAR1, LPAR3, LPCAT3, LPCAT4, LPGAT1, LPIN1, LPIN3, LPP, LPXN, LRAT, LRATD1, LRATD2, LRBA, LRCH1, LRCH3, LRCH4, LRFN2, LRFN4, LRFN5, LRIG1, LRIG2, LRIG3, LRMDA,
LRP1, LRP10, LRP11, LRP12, LRP2, LRP2BP, LRP5L, LRP6, LRP8, LRRC1, LRRC14, LRRC20, LRRC23, LRRC24, LRRC26, LRRC27, LRRC36, LRRC37A3, LRRC38, LRRC3B, LRRC4, LRRC47, LRRC49, LRRC4B, LRRC4C,
LRRC55, LRRC56, LRRC57, LRRC58, LRRC59, LRRC7, LRRC71, LRRC8A, LRRC8B, LRRC8C, LRRC8D, LRRC8E, LRRC9, LRRCC1, LRRFIP1, LRRIQ3, LRRK1, LRRN1, LRRN2, LRRN4, LRRTM3, LRSAM1, LSG1, LSM1, LSM10,
LSM11, LSM14B, LSM2, LSP1, LSR, LTBP1, LTBP2, LTBP3, LTBP4, LTBR, LTK, LTN1, LTO1, LTV1, LUC7L, LURAP1, LUZP1, LUZP2, LY6E, LY75, LYAR, LYN, LYPD3, LYPLA1, LYPLAL1,
LYRM4, LYRM7, LYSET, LYSMD2, LYSMD3, LYST, LZIC, LZTFL1, LZTS3, MAB21L1, MAB21L2, MACC1, MACIR, MACO1, MACROD1, MACROH2A1, MACROH2A2, MAD2L1BP, MADCAM1, MADD, MAEL, MAF, MAF1, MAFA, MAFB,
MAFG, MAGEF1, MAGI1, MAGI2, MAGI3, MAGOH, MAIP1, MAK16, MALL, MALT1, MAMDC2, MAMDC4, MAML1, MAML2, MAML3, MAN1A1, MAN1A2, MAN1C1, MAN2A1, MAN2B2, MAN2C1, MANBA, MANEAL, MAOA, MAP1A,
MAP1B, MAP1LC3C, MAP2, MAP2K2, MAP2K4, MAP2K5, MAP2K7, MAP3K1, MAP3K10, MAP3K13, MAP3K15, MAP3K21, MAP3K3, MAP3K4, MAP3K5, MAP3K6, MAP3K8, MAP3K9, MAP4, MAP4K3, MAP4K4, MAP4K5, MAP6, MAP6D1, MAP7,
MAP7D1, MAP9, MAPDA, MAPK10, MAPK11, MAPK13, MAPK14, MAPK1IP1L, MAPK4, MAPK8, MAPK8IP3, MAPK9, MAPKAP1, MAPKAPK3, MAPKAPK5, MAPKBP1, MAPRE2, MAPT, MARCHF1, MARCHF10, MARCHF3, MARCHF4, MARCHF5, MARCHF6, MARCHF7,
MARCHF8, MARCHF9, MARCKS, MARCKSL1, MARF1, MARK1, MARK2, MARK3, MARK4, MARS1, MARVELD1, MARVELD2, MASP1, MASP2, MAST1, MAST4, MASTL, MAT2A, MATCAP1, MATCAP2, MATN2, MATN3, MATR3, MAU2, MAVS,
MAX, MAZ, MBD2, MBD3L1, MBD4, MBD5, MBD6, MBLAC2, MBNL1, MBOAT1, MBOAT2, MBTD1, MBTPS2, MC5R, MCAM, MCCC1, MCCC2, MCEE, MCF2L, MCF2L2, MCFD2, MCIDAS, MCL1, MCM10, MCM3,
MCM3AP, MCM5, MCM6, MCM7, MCM8, MCM9, MCOLN1, MCOLN2, MCOLN3, MCPH1, MCRIP2, MCTP1, MCTP2, MCUB, MCUR1, MDFI, MDGA1, MDGA2, MDH2, MDK, MDM2, MDM4, ME1, ME2, MEAF6,
MEAK7, MECOM, MECP2, MECR, MED10, MED12L, MED13L, MED14, MED16, MED17, MED19, MED20, MED21, MED22, MED23, MED24, MED25, MED29, MED30, MED31, MED4, MED9, MEF2A, MEF2B, MEF2D,
MEGF11, MEGF8, MEGF9, MEIOC, MEIS1, MEIS2, MEIS3, MELTF, MEMO1, MEOX2, MEPCE, MERTK, MESP1, MEST, MET, METAP1, METAP1D, METTL13, METTL15, METTL16, METTL21A, METTL23, METTL24, METTL25, METTL26,
METTL3, METTL4, METTL5, METTL6, METTL8, MEX3A, MEX3B, MEX3C, MFAP3, MFAP4, MFF, MFGE8, MFHAS1, MFN1, MFN2, MFSD1, MFSD11, MFSD6, MFSD6L, MGARP, MGAT2, MGAT4A, MGAT5, MGAT5B, MGLL,
MGMT, MGP, MGRN1, MGST3, MIB1, MIB2, MICAL2, MICAL3, MICALL1, MICB, MICOS10, MICOS10-NBL1, MICU1, MICU2, MICU3, MID1IP1, MIDEAS, MIDN, MIEF2, MIEN1, MIF, MIF4GD, MIGA1, MIMS1, MINAR1,
MINDY2, MINK1, MINPP1, MIOS, MIOX, MIPEP, MIPOL1, MIR1915HG, MIR9-1HG, MIS18A, MIS18BP1, MISFA, MISO1, MISP3, MITD1, MITF, MIX23, MKKS, MKLN1, MKRN1, MKRN2, MKX, MLEC, MLF1, MLLT10,
MLLT3, MLLT6, MLNR, MLXIP, MMAB, MMADHC, MME, MMP10, MMP11, MMP14, MMP15, MMP16, MMP17, MMP23B, MMP24, MMP24OS, MMP25, MMP28, MMP9, MMRN2, MMS19, MMUT, MN1, MNAT1, MND1,
MNT, MNX1, MOAP1, MOB3A, MOB3B, MOCOS, MOGAT1, MOGAT3, MON1A, MORC2, MORC3, MORF4L1, MORN1, MOSPD2, MOXD1, MPC1, MPDZ, MPHOSPH10, MPHOSPH6, MPIG6B, MPLKIP, MPP3, MPPE1, MPRIP, MPST,
MPZL3, MRAP2, MRC2, MRE11, MRGBP, MRGPRF, MRM1, MRM3, MROH1, MROH5, MRPL1, MRPL11, MRPL13, MRPL14, MRPL15, MRPL16, MRPL17, MRPL21, MRPL3, MRPL30, MRPL34, MRPL36, MRPL38, MRPL39, MRPL4,
MRPL40, MRPL41, MRPL42, MRPL44, MRPL46, MRPL48, MRPL55, MRPL57, MRPL58, MRPS12, MRPS14, MRPS15, MRPS16, MRPS18A, MRPS18C, MRPS2, MRPS21, MRPS25, MRPS26, MRPS27, MRPS31, MRPS34, MRPS35, MRPS6, MRTO4,
MSANTD2, MSC, MSH2, MSI2, MSL1, MSMO1, MSMP, MSRA, MSRB3, MSTO1, MSX1, MT1A, MT1E, MT1F, MT1G, MT1H, MT1M, MT1X, MT3, MTA1, MTA3, MTAP, MTARC1, MTBP, MTCH2,
MTCL1, MTCL2, MTCL3, MTDH, MTERF1, MTERF2, MTERF4, MTF2, MTFP1, MTFR1, MTFR2, MTG1, MTG2, MTHFD1L, MTHFD2, MTHFS, MTIF2, MTIF3, MTM1, MTMR10, MTMR4, MTMR7, MTMR8, MTMR9, MTNAP1,
MTNR1A, MTNR1B, MTR, MTRES1, MTRFR, MTRNR2L1, MTSS1, MTSS2, MTTP, MTURN, MTUS1, MTUS2, MTX1, MTX2, MUC1, MUC17, MUC3A, MVB12A, MVD, MVK, MXD3, MXI1, MYADM, MYBL1, MYBPC1,
MYC, MYCBP2, MYCBPAP, MYCL, MYCN, MYEF2, MYF5, MYH10, MYH11, MYL12A, MYL12B, MYL3, MYL6B, MYL9, MYLIP, MYLK, MYO15B, MYO16, MYO18A, MYO19, MYO1B, MYO1D, MYO1E, MYO3A, MYO5A,
MYO5B, MYO5C, MYO6, MYO7A, MYO9B, MYOCD, MYOM1, MYORG, MYPOP, MYRFL, MYRIP, MYZAP, MZT1, MZT2A, N4BP2, N4BP3, NAA10, NAA30, NAA35, NAA38, NAA40, NAA50, NAA60, NAA80, NAAA,
NAALAD2, NAALADL2, NAB1, NAB2, NABP1, NABP2, NACA, NACAD, NACC1, NADK, NAE1, NAGK, NAGS, NAIF1, NALCN, NALF1, NALF2, NANOG, NANS, NAP1L1, NAP1L3, NAP1L5, NAPA, NARF, NARS2,
NAT14, NAT16, NATD1, NAV2, NBEAL1, NBEAL2, NBL1, NBN, NBPF1, NBPF3, NBR1, NCAM1, NCAM2, NCAN, NCAPD3, NCAPG, NCAPG2, NCBP1, NCBP2L, NCBP3, NCCRP1, NCEH1, NCK1, NCK2, NCMAP,
NCOA1, NCOA2, NCOA3, NCOA5, NCOA6, NCOA7, NCOR1, NCOR2, NCR3LG1, NDC1, NDC80, NDE1, NDEL1, NDFIP2, NDRG1, NDRG2, NDRG4, NDST1, NDST2, NDST3, NDUFA10, NDUFA11, NDUFA12, NDUFA6, NDUFAB1,
NDUFAF4, NDUFAF5, NDUFAF6, NDUFAF7, NDUFB1, NDUFB10, NDUFB3, NDUFC1, NDUFC2, NDUFC2-KCTD14, NDUFS2, NDUFS3, NDUFS4, NDUFS6, NDUFV3, NEBL, NECAB1, NECAP2, NECTIN1, NECTIN2, NECTIN4, NEDD1, NEDD4L, NEDD9, NEFH,
NEFM, NEGR1, NEIL2, NEIL3, NEK4, NEK5, NEK7, NEK8, NEK9, NELFA, NELFB, NELFCD, NELFE, NELL1, NELL2, NEMF, NEMP1, NEMP2, NENF, NEO1, NES, NET1, NETO1, NETO2, NEU1,
NEURL1, NEURL1B, NEURL2, NEURL3, NEURL4, NEUROD1, NEUROG1, NEUROG2, NEUROG3, NEXN, NF1, NF2, NFASC, NFAT5, NFATC1, NFATC2, NFATC3, NFATC4, NFE2, NFE2L1, NFE2L2, NFIA, NFIB, NFIC, NFIL3,
NFKB1, NFKB2, NFKBIA, NFKBIB, NFKBIL1, NFKBIZ, NFRKB, NFS1, NFU1, NFX1, NFXL1, NFYA, NFYC, NGDN, NGF, NGFR, NGRN, NHEJ1, NHERF1, NHERF2, NHLRC2, NHLRC3, NHS, NHSL1, NHSL2,
NHSL3, NIBAN2, NICN1, NICOL1, NID1, NID2, NIF3L1, NIN, NINL, NIPAL1, NIPAL2, NIPAL4, NIPBL, NIPSNAP1, NIPSNAP2, NIPSNAP3A, NIT2, NKAIN1, NKAIN2, NKAIN3, NKAIN4, NKAPD1, NKD1, NKIRAS2, NKX1-2,
NKX2-1, NKX2-2, NKX2-3, NKX2-5, NKX2-6, NKX2-8, NKX3-1, NKX3-2, NKX6-1, NKX6-2, NLGN1, NLGN4X, NLN, NLRC5, NMBR, NMD3, NME1, NME2, NME3, NME9, NMNAT1, NMNAT3, NMRK1, NMRK2, NNT,
NOA1, NOAZFP, NOC3L, NOC4L, NOCT, NOD1, NOG, NOL11, NOL3, NOL4, NOL4L, NOL9, NOLC1, NOM1, NOP53, NOP58, NOPCHAP1, NOS1, NOS1AP, NOSIP, NOTCH1, NOTCH2, NOTO, NOTUM, NOVA1,
NOX4, NOXA1, NPAS1, NPAS2, NPAS3, NPAS4, NPC1, NPEPPS, NPFFR1, NPHP1, NPHP3, NPHP4, NPHS1, NPHS2, NPLOC4, NPNT, NPPB, NPR1, NPTN, NPTX1, NPTX2, NPTXR, NPY, NPY2R, NPY5R,
NQO1, NR0B2, NR1D2, NR1H2, NR1H3, NR2C1, NR2C2, NR2E1, NR2F1, NR2F2, NR2F6, NR3C1, NR3C2, NR4A2, NR4A3, NR5A2, NRARP, NRAS, NRCAM, NREP, NRF1, NRG1, NRG2, NRG3, NRIP3,
NRK, NRN1, NRP1, NRP2, NRSN2, NRXN1, NRXN2, NSA2, NSD2, NSD3, NSFL1C, NSL1, NSMAF, NSMCE1, NSMCE2, NSMCE4A, NSUN3, NSUN6, NSUN7, NT5C1A, NT5C3A, NT5DC1, NT5DC2, NT5DC3, NTAN1,
NTAQ1, NTF3, NTHL1, NTMT2, NTN1, NTN3, NTN4, NTN5, NTNG1, NTNG2, NTPCR, NTRK1, NTRK2, NTRK3, NTSR1, NUBP1, NUCB2, NUDCD1, NUDCD2, NUDCD3, NUDT11, NUDT16L1, NUDT17, NUDT18, NUDT3,
NUDT4, NUDT4B, NUDT5, NUF2, NUFIP2, NUMA1, NUMBL, NUP107, NUP133, NUP155, NUP210, NUP43, NUP50, NUP54, NUP58, NUP62, NUP85, NUP98, NUTF2, NVL, NWD2, NXNL2, NXPE3, NXPH1, NXPH2,
NXPH3, NXPH4, NYAP1, NYNRIN, OAF, OAT, OAZ2, OBSCN, OBSL1, OCEL1, OCIAD1, OCIAD2, OCLN, ODAD2, ODF2, ODR4, OGA, OGDH, OGDHL, OGFOD3, OGFRL1, OGT, OLA1, OLFM1, OLFM3,
OLFML2B, OLFML3, OLIG1, OLIG2, OLIG3, ONECUT1, ONECUT2, ONECUT3, OPA1, OPCML, OPHN1, OPRK1, OPRL1, OPTN, ORAI1, ORAI3, ORC2, ORC4, ORC5, ORMDL1, ORMDL3, OSBP2, OSBPL10, OSBPL1A, OSBPL6,
OSBPL7, OSBPL8, OSBPL9, OSER1, OSGEP, OSGEPL1, OSGIN1, OSGIN2, OSMR, OSR1, OSR2, OST4, OSTF1, OSTM1, OTOF, OTOP2, OTP, OTUD1, OTUD3, OTUD4, OTUD6B, OTUD7B, OTULIN, OTULINL, OTX1,
OTX2, OVOL1, OVOL2, OXCT1, OXNAD1, OXSR1, P2RX2, P2RX7, P2RY2, P2RY6, P3H4, P4HA1, PA2G4, PABIR1, PABPC1, PABPC4, PABPC5, PABPN1, PACC1, PACRG, PACS1, PACS2, PACSIN2, PACSIN3, PAFAH1B2,
PAFAH1B3, PAFAH2, PAG1, PAGR1, PAH, PAIP2, PAK1IP1, PAK2, PAK3, PAK4, PAK6, PALD1, PALM, PALM2AKAP2, PALS1, PALS2, PAM, PAMR1, PAN2, PAN3, PANK2, PANK3, PANO1, PANX1, PAPLN,
PAPOLG, PAPSS2, PAQR3, PAQR4, PAQR8, PARD3, PARD3B, PARD6B, PARL, PARM1, PARN, PARP1, PARP11, PARP14, PARP2, PARP3, PARP4, PARP8, PARP9, PASK, PATJ, PATL1, PATL2, PATZ1, PAWR,
PAX1, PAX2, PAX3, PAX5, PAX6, PAX7, PAX9, PAXBP1, PBRM1, PBX1, PBX2, PC, PCBD1, PCBD2, PCBP1, PCBP2, PCBP3, PCBP4, PCCA, PCDH1, PCDH10, PCDH17, PCDH18, PCDH19, PCDH7,
PCDH8, PCDH9, PCDHAC2, PCDHB2, PCDHGB6, PCDHGB7, PCDHGC3, PCED1B, PCF11, PCGF2, PCGF5, PCGF6, PCID2, PCIF1, PCK2, PCLAF, PCLO, PCM1, PCMTD2, PCNA, PCNP, PCNX1, PCNX2, PCNX3, PCNX4,
PCOLCE, PCOLCE2, PCSK1, PCSK2, PCSK5, PCSK6, PCSK7, PCYOX1, PCYOX1L, PCYT1A, PDAP1, PDCD10, PDCD11, PDCD2, PDCD2L, PDE10A, PDE11A, PDE1B, PDE1C, PDE2A, PDE3A, PDE3B, PDE4A, PDE4D, PDE5A,
PDE6D, PDE7A, PDE8A, PDE8B, PDGFA, PDGFB, PDGFC, PDGFD, PDGFRA, PDGFRL, PDHA2, PDHB, PDIA4, PDIK1L, PDK3, PDK4, PDLIM1, PDLIM7, PDP1, PDS5A, PDS5B, PDSS1, PDSS2, PDX1, PDXDC1,
PDXK, PDZD2, PDZD4, PDZD8, PDZD9, PDZK1, PDZK1IP1, PDZRN3, PDZRN4, PEAK1, PEAK3, PEBP1, PEBP4, PEDS1, PEDS1-UBE2V1, PEG10, PELI2, PELO, PER3, PET117, PEX11G, PEX12, PEX13, PEX3, PEX39,
PEX5L, PEX6, PEX7, PFDN4, PFKFB1, PFKFB2, PFKFB3, PFKL, PFKM, PFN1, PFN3, PGAM1, PGAM5, PGAP2, PGBD1, PGBD2, PGBD4, PGBD5, PGCKA1, PGGT1B, PGM1, PGM2, PGM2L1, PGM3, PGPEP1,
PGRMC1, PGS1, PHACTR2, PHACTR4, PHAX, PHB2, PHC1, PHETA1, PHF1, PHF10, PHF12, PHF13, PHF19, PHF2, PHF20L1, PHF21A, PHF23, PHGDH, PHIP, PHLDA2, PHLDA3, PHLDB1, PHLDB3, PHLPP2, PHOSPHO1,
PHOSPHO2, PHOX2A, PHOX2B, PHPT1, PHTF2, PIANP, PIAS1, PIAS2, PIAS3, PIAS4, PICALM, PIERCE1, PIERCE2, PIEZO1, PIEZO2, PIGC, PIGF, PIGG, PIGK, PIGL, PIGM, PIGO, PIGP, PIGT, PIGW,
PIGY, PIGZ, PIH1D2, PIK3AP1, PIK3C2A, PIK3C2B, PIK3C2G, PIK3R1, PIK3R3, PIM1, PIM2, PIM3, PIMREG, PIN1, PIN4, PINK1, PIP4K2A, PIP4K2B, PIP4K2C, PIP4P2, PIP5K1A, PIP5K1B, PIPOX, PITPNA, PITPNC1,
PITPNM1, PITPNM2, PITPNM3, PITX1, PITX2, PITX3, PIWIL4, PJA2, PJVK, PKD1L2, PKD2, PKDCC, PKIA, PKIB, PKIG, PKM, PKMYT1, PKN2, PKN3, PKNOX1, PKNOX2, PKP1, PKP2, PKP4, PLA2G3,
PLA2G4B, PLA2R1, PLAA, PLAAT3, PLAAT5, PLAC1, PLAC9, PLAG1, PLAGL2, PLAU, PLCB3, PLCB4, PLCD1, PLCG1, PLCH1, PLCL1, PLCXD1, PLCXD2, PLCXD3, PLD1, PLD2, PLEC, PLEKHA1, PLEKHA2, PLEKHA3,
PLEKHA6, PLEKHA8, PLEKHB1, PLEKHD1, PLEKHF2, PLEKHG1, PLEKHG2, PLEKHG3, PLEKHG4B, PLEKHG5, PLEKHG6, PLEKHH1, PLEKHH3, PLEKHM3, PLEKHN1, PLGRKT, PLIN3, PLK2, PLK3, PLLP, PLOD2, PLOD3, PLPBP, PLPP1, PLPP3,
PLPP5, PLPP6, PLPPR5, PLS1, PLS3, PLSCR1, PLSCR3, PLSCR4, PLTP, PLXDC2, PLXNA2, PLXNA4, PLXNB2, PLXNB3, PLXNC1, PLXND1, PM20D2, PMAIP1, PMEL, PMEPA1, PMF1, PMFBP1, PMP22, PMPCB, PMVK,
PNKD, PNMA2, PNMT, PNN, PNO1, PNPLA7, PNPLA8, PNRC1, PNRC2, POC1B, POC1B-GALNT4, PODXL, POFUT1, POFUT3, POFUT4, POGK, POGLUT2, POGLUT3, POLA1, POLA2, POLD1, POLDIP2, POLDIP3, POLE, POLE2,
POLE3, POLE4, POLG2, POLH, POLI, POLK, POLL, POLR1D, POLR1F, POLR1G, POLR2A, POLR2B, POLR2C, POLR2H, POLR2I, POLR2K, POLR2L, POLR3A, POLR3D, POLR3E, POLR3GL, POLR3H, POLR3K, POMGNT1, POMP,
POMT2, PON1, POPDC1, PORCN, POT1, POU2F2, POU2F3, POU3F1, POU3F2, POU3F3, POU3F4, POU4F1, POU4F2, POU4F3, PPA2, PPARA, PPARD, PPARGC1B, PPAT, PPCDC, PPCS, PPFIA2, PPFIA3, PPFIBP1, PPHLN1,
PPIA, PPIB, PPIC, PPID, PPIE, PPIG, PPIH, PPIL2, PPIL3, PPIL6, PPIP5K2, PPM1B, PPM1E, PPM1G, PPM1H, PPM1J, PPM1K, PPM1L, PPOX, PPP1CA, PPP1CB, PPP1CC, PPP1R12A, PPP1R12B, PPP1R12C,
PPP1R13B, PPP1R14A, PPP1R14B, PPP1R16B, PPP1R18, PPP1R26, PPP1R36, PPP1R3D, PPP1R3G, PPP1R8, PPP1R9B, PPP2R1A, PPP2R1B, PPP2R3A, PPP2R5A, PPP2R5B, PPP2R5C, PPP2R5D, PPP2R5E, PPP3CA, PPP4C, PPP4R1, PPP4R3A, PPP6C, PPP6R1,
PPP6R3, PPT1, PPT2, PRAC1, PRAC2, PRADC1, PRAF2, PRAME, PRC1, PRDM1, PRDM11, PRDM12, PRDM13, PRDM15, PRDM16, PRDM5, PRDM6, PRDM8, PRELID1, PRELID2, PRELID3A, PREP, PREPL, PREX2, PRH1,
PRICKLE1, PRICKLE2, PRICKLE4, PRIM1, PRIMA1, PRIMPOL, PRKAA1, PRKAA2, PRKAB2, PRKACB, PRKAG1, PRKAG2, PRKAR1A, PRKAR2B, PRKCA, PRKCD, PRKCE, PRKCG, PRKCH, PRKCI, PRKCQ, PRKCZ, PRKD3, PRKG2, PRKN,
PRKRA, PRLHR, PRLR, PRMT3, PRMT5, PRMT8, PRMT9, PRNP, PROCA1, PROK2, PROKR1, PROKR2, PROM1, PROM2, PROS1, PROSER1, PROSER2, PROX1, PRPF18, PRPF19, PRPF3, PRPF38B, PRPF39, PRPF4, PRPF40A,
PRPF40B, PRPF6, PRPS1, PRPSAP1, PRR12, PRR13, PRR15L, PRR16, PRR18, PRR29, PRR5L, PRR7, PRRC1, PRRC2B, PRRG2, PRRG4, PRRT1, PRRT1B, PRRT2, PRRT3, PRRX1, PRSS12, PRSS22, PRSS23, PRSS27,
PRSS35, PRSS48, PRSS50, PRSS51, PRTFDC1, PRTG, PRUNE1, PRUNE2, PRXL2B, PSAP, PSAT1, PSCA, PSD, PSD2, PSD4, PSEN1, PSENEN, PSIP1, PSMA1, PSMA3, PSMA5, PSMA7, PSMA8, PSMB1, PSMB2,
PSMB3, PSMC1, PSMC2, PSMC3IP, PSMC4, PSMC6, PSMD10, PSMD11, PSMD12, PSMD13, PSMD4, PSMD6, PSMD8, PSME3IP1, PSME4, PSMF1, PSMG1, PSMG2, PSMG3, PSMG4, PSPC1, PSPH, PSRC1, PSTK, PSTPIP2,
PTAFR, PTAR1, PTBP3, PTCH1, PTCH2, PTCHD1, PTDSS2, PTEN, PTER, PTF1A, PTGER2, PTGER3, PTGER4, PTGES2, PTGES3, PTGFRN, PTGIS, PTGR2, PTGR3, PTGS2, PTH1R, PTHLH, PTK6, PTK7, PTMA,
PTMS, PTN, PTP4A1, PTP4A2, PTPN12, PTPN14, PTPN18, PTPN21, PTPN23, PTPN4, PTPN6, PTPN9, PTPRD, PTPRE, PTPRG, PTPRJ, PTPRK, PTPRO, PTPRR, PTPRT, PTPRU, PUDP, PUM1, PUM2, PUM3,
PURA, PURG, PUS3, PUS7, PUSL1, PVALB, PXDC1, PXDNL, PXK, PXMP2, PXT1, PYGB, PYGL, PYGO1, PYGO2, PYROXD2, PYURF, PYY, QDPR, QKI, QPRT, QRFPR, QSER1, QTRT1, R3HCC1,
R3HDM2, RAB11A, RAB11B, RAB11FIP2, RAB11FIP5, RAB12, RAB14, RAB15, RAB1B, RAB21, RAB25, RAB26, RAB27A, RAB27B, RAB28, RAB29, RAB2A, RAB2B, RAB30, RAB31, RAB32, RAB33A, RAB33B, RAB37, RAB39A
